Gene class: Elevated expression in amygdala (brain region)
Species: Homo sapiens
Database: Human Protein Atlas

Genes (22):
- ICAM5 (intercellular adhesion molecule 5): (group enriched, 74.9 nTPM)
- MYH4 (myosin heavy chain 4): (region enhanced, 1.0 nTPM)
- CAMK2A (calcium/calmodulin dependent protein kinase II alpha): (group enriched, 795.7 nTPM)
- DEFB1 (defensin beta 1): (group enriched, 2.9 nTPM)
- RTN4RL2 (reticulon 4 receptor like 2): (group enriched, 72.3 nTPM)
- BCL11B (BCL11 transcription factor B): (group enriched, 21.7 nTPM)
- PPP1R17 (protein phosphatase 1 regulatory subunit 17): (group enriched, 18.6 nTPM)
- DDN (dendrin): (group enriched, 357.7 nTPM)
- LHX2 (LIM homeobox 2): (group enriched, 63.8 nTPM)
- CRACDL (CRACD like): (group enriched, 71.5 nTPM)
- OR14I1 (olfactory receptor family 14 subfamily I member 1): (group enriched, 3.3 nTPM)
- EMX1 (empty spiracles homeobox 1): (group enriched, 15.8 nTPM)
- TG (thyroglobulin): (group enriched, 5.8 nTPM)
- CHRM1 (cholinergic receptor muscarinic 1): (group enriched, 42.4 nTPM)
- DCSTAMP (dendrocyte expressed seven transmembrane protein): (region enhanced, 9.9 nTPM)
- MYH2 (myosin heavy chain 2): (region enhanced, 1.3 nTPM)
- BARX1 (BARX homeobox 1): (region enriched, 1.0 nTPM)
- UCMA (upper zone of growth plate and cartilage matrix associated): (group enriched, 2.1 nTPM)
- KCNH3 (potassium voltage-gated channel subfamily H member 3): (group enriched, 74.5 nTPM)
- SYTL1 (synaptotagmin like 1): (group enriched, 8.4 nTPM)
- MEPE (matrix extracellular phosphoglycoprotein): (group enriched, 15.8 nTPM)
- P2RX2 (purinergic receptor P2X 2): (group enriched, 19.3 nTPM)
